GO term: Las1 complex
Species: Candidozyma auris
Database: Gene Ontology annotations
Description: A four subunit complex, that comprises all the necessary RNA processing enzymes (endonuclease, polynucleotide kinase, and exonuclease) to mediate 'cistronic rRNA transcript ITS2 (internal transcribed spacer) cleavage' (GO:0000448).
Identifier: GO:0090730
Parent terms: is a endoribonuclease complex; is a protein kinase complex; is a exoribonuclease complex; part of cytosol
Aspect: cellular component
Evidence codes: IEA electronic annotation

Genes annotated directly (1):
- B9J08_002952: part of, IEA
